GTPase inhibitor activity
Dictyostelium discoideum, Gene Ontology annotations

Stops, prevents or reduces the activity of any enzyme that catalyzes the hydrolysis of GTP to GDP and orthophosphate.

Identifier: GO:0005095
Parent terms: is a enzyme inhibitor activity; is a GTPase regulator activity
Aspect: molecular function
Evidence codes: IDA direct assay

Genes annotated directly (2):
- p2xA (P2X receptor): enables, IDA (has input rab11A) PMID:24335649
- ndrC (NDR family protein kinase): enables, IDA (has input rasB; has input rasG) PMID:24986648
